Organism: Homo sapiens
Source: Harmonizome dataset DisGeNET Gene-Disease Associations
Set type: disease
Association: gene-disease associations curated from genetic association studies
Measurement: genetic association by data aggregation from genome-wide association and other genetic association studies

Genes (33):
- ACTB (actin beta)
- AGXT (alanine--glyoxylate aminotransferase)
- C3AR1 (complement C3a receptor 1)
- CD59 (CD59 molecule (CD59 blood group))
- CD86 (CD86 molecule)
- CTSG (cathepsin G)
- CX3CR1 (C-X3-C motif chemokine receptor 1)
- CXCL14 (C-X-C motif chemokine ligand 14)
- CXCL8 (C-X-C motif chemokine ligand 8)
- CYP2B6 (cytochrome P450 family 2 subfamily B member 6)
- DNAJB4 (DnaJ heat shock protein family (Hsp40) member B4)
- DST (dystonin)
- ESR1 (estrogen receptor 1)
- GABPA (GA binding protein transcription factor subunit alpha)
- GCLM (glutamate-cysteine ligase modifier subunit)
- GLB1 (galactosidase beta 1)
- HMOX1 (heme oxygenase 1)
- ICAM1 (intercellular adhesion molecule 1)
- IL18 (interleukin 18)
- IL1A (interleukin 1 alpha)
- IL1B (interleukin 1 beta)
- IL6 (interleukin 6)
- KLKB1 (kallikrein B1)
- MEA1 (male-enhanced antigen 1)
- NFE2L2 (NFE2 like bZIP transcription factor 2)
- NR1I2 (nuclear receptor subfamily 1 group I member 2)
- NTS (neurotensin)
- SARDH (sarcosine dehydrogenase)
- SGSM3 (small G protein signaling modulator 3)
- SLC17A5 (solute carrier family 17 member 5)
- SRL (sarcalumenin)
- TNF (tumor necrosis factor)
- TRPV1 (transient receptor potential cation channel subfamily V member 1)

Set: Skin Sensitisation
Link: https://www.disgenet.org/browser/0/1/0/C2939094
